FAHFA hydrolase activity
Bos taurus, Gene Ontology annotations

Catalysis of the hydrolysis of the ester bond in a fatty acid ester of a hydroxy fatty acid (FAHFA), yielding a free fatty acid and a hydroxy fatty acid. FAHFAs are a class of endogenous bioactive signaling lipids in which a fatty acid is esterified to a hydroxyl group on a second fatty acid backbone.

Identifier: GO:0120573
Synonyms: fatty-acid ester of hydroxy-fatty-acid hydrolase activity
Parent terms: is a carboxylic ester hydrolase activity
Aspect: molecular function
Evidence codes: IEA electronic annotation

Genes annotated directly (2):
- CEL (carboxyl ester lipase): enables, IEA
- AIG1 (androgen induced 1): enables, IEA
